prostate adenocarcinoma cell
Homo sapiens, TISSUES (Jensen lab), knowledge channel; confidence from 1 to 5

Identifier: BTO:0002021
Parent terms: is a adenocarcinoma cell
Aspect: BrendaTissueOBO

Genes annotated directly: confidence 4, UniProtKB-RC (9):
- ZNF519 (zinc finger protein 519)
- NUBPL (NUBP iron-sulfur cluster assembly factor, mitochondrial)
- ARL5B (ARF like GTPase 5B)
- C1orf116 (chromosome 1 open reading frame 116)
- NRP1 (neuropilin 1)
- KPNA7 (karyopherin subunit alpha 7)
- MAP4 (microtubule associated protein 4)
- RPL28 (ribosomal protein L28)
- UBA3 (ubiquitin like modifier activating enzyme 3)
